# mRNA catabolic process

Organism: Mus musculus
Source: Gene Ontology annotations
Aspect: biological process
Evidence codes: IBA biological aspect of ancestor; IDA direct assay; IEA electronic annotation; IGI genetic interaction; IMP mutant phenotype; ISO sequence orthology; ISS sequence or structural similarity

The chemical reactions and pathways resulting in the breakdown of mRNA, messenger RNA, which is responsible for carrying the coded genetic 'message', transcribed from DNA, to sites of protein assembly at the ribosomes.

Genes annotated directly (36):
- Mirlet7c-2 (microRNA let7c-2): acts upstream of or within, IGI with Mirlet7b PMID:22844247; IGI with Mirlet7c-1 PMID:22844247
- Zfp36l1 (zinc finger protein 36, C3H type-like 1): acts upstream of or within, ISO PMID:10751406
- Zhx2 (zinc fingers and homeoboxes 2): acts upstream of or within, IDA PMID:1370712
- Dcp2 (decapping mRNA 2): involved in, IMP PMID:21070968; IEA; ISO
- Hspa1b (heat shock protein family A (Hsp70) member 1B): involved in, ISO
- Ythdf2 (YTH N6-methyladenosine RNA binding protein 2): involved in, IMP PMID:29855337; IMP PMID:30065315; IMP PMID:30150673; IEA; 1 more
- Parn (poly(A)-specific ribonuclease (deadenylation nuclease)): involved in, IEA
- Mirlet7c-1 (microRNA let7c-1): acts upstream of or within, IGI with Mirlet7b PMID:22844247; IGI with Mirlet7c-2 PMID:22844247
- Rida (reactive intermediate imine deaminase A homolog): involved in, ISS; IBA; IEA; ISO
- Ago3 (argonaute RISC catalytic subunit 3): involved in, ISS; IEA; ISO
- Cnot3 (CCR4-NOT transcription complex, subunit 3): involved in, IMP PMID:34210974
- Mir144 (microRNA 144): involved in, IGI with Mir451a PMID:30971389; IGI with Mir451b PMID:30971389
- Nudt12 (nudix hydrolase 12): involved in, IDA PMID:31101919
- Snd1 (staphylococcal nuclease and tudor domain containing 1): involved in, IBA; IEA; ISO
- Mettl16 (methyltransferase 16, N6-methyladenosine): involved in, IDA PMID:29262316
- Zfp36l2 (zinc finger protein 36, C3H type-like 2): involved in, IDA PMID:22367205; IEA; ISO
- Slfn14 (schlafen 14): involved in, IDA PMID:25996083; IBA; IEA; ISO
- Mir451a (microRNA 451a): involved in, IGI with Mir144 PMID:30971389; IGI with Mir451b PMID:30971389
- Mir451b (microRNA 451b): involved in, IGI with Mir144 PMID:30971389; IGI with Mir451a PMID:30971389
- Hspa1a (heat shock protein family A (Hsp70) member 1A): involved in, ISS; ISO
- Mettl3 (methyltransferase 3, N6-adenosine-methyltransferase complex catalytic subunit): involved in, IMP PMID:28637692
- Dxo (decapping exoribonuclease): involved in, IMP PMID:23523372; IDA PMID:28283058; ISO
- Zfp36 (zinc finger protein 36): acts upstream of or within, ISO PMID:10751406; ISO PMID:11782475 | involved in, ISS; ISO
- Skic2 (SKI2 subunit of superkiller complex): involved in, IEA
- Nudt16 (nudix hydrolase 16): involved in, IMP PMID:21070968; IBA; IEA; ISO
- Zc3h12a (zinc finger CCCH type containing 12A): involved in, IDA PMID:26000482
- Mirlet7b (microRNA let7b): acts upstream of or within, IGI with Mirlet7c-1 PMID:22844247; IGI with Mirlet7c-2 PMID:22844247
- Pnpt1 (polyribonucleotide nucleotidyltransferase 1): involved in, IEA; ISS; ISO
- Nudt16l2 (nudix hydrolase 16 like 2): involved in, IBA; IEA
- Bicc1 (BicC family RNA binding protein 1): involved in, IMP PMID:34210974
- Khsrp (KH-type splicing regulatory protein): acts upstream of or within, IDA PMID:22844247
- Zc3h12d (zinc finger CCCH type containing 12D): acts upstream of or within, IMP (has input Il10) PMID:24415781; IMP (has input Il2) PMID:24415781; IMP (has input Il6) PMID:24415781
- Xrn1 (5'-3' exoribonuclease 1): involved in, ISO
- Ago4 (argonaute RISC catalytic subunit 4): involved in, ISS; IEA; ISO
- Nanos2 (nanos C2HC-type zinc finger 2): involved in, IMP PMID:20133598
- Cnot9 (CCR4-NOT transcription complex, subunit 9): involved in, IEA

Genes annotated directly: involved in, IEA; ISO (4):
- Exosc3 (exosome component 3)
- Exosc5 (exosome component 5)
- Exosc9 (exosome component 9)
- Mtdh (metadherin)

Genes annotated directly: involved in, IBA (5):
Angel1 Angel2 Cnot10 Dis3l Dis3l2

Genes annotated directly: acts upstream of or within, ISO (5):
Lsm2, Lsm5, Lsm6, Lsm7, Mex3d

Shown not to apply (1):
- Nudt16l1 (nudix hydrolase 16 like 1): involved in, IBA

Further genes annotated to more specific terms (95):
Dcp1a, Caprin1, Rc3h1, Cnot7, Exosc1, Upf3b, Hnrnpm, Epha4, Tent4b, Smg9, N4bp2, Pym1, Ncbp2, Atm, Tesk1, Eif4a3, Zcchc7, Swt1, Pnrc1, Rc3h2, Tent2, Nbas, Rnps1, Tut4, Eif4a3l1,
Patl2, Lsm4, Exosc7, Tut7, Cnot6l, Cnot8, Exosc2, Rbm8a, Lsm14b, Dis3, Myef2, Zfp36l3, Hbs1l, Mrto4, Smg6, Pelo, Pan2, Smg5, Ddx5, Edc3, Fmr1, Ago1, Skic3, Noct, Pnldc1,
Exosc6, Dcp1b, Samd4, Smg1, Patl1, Supv3l1, Csde1, Exosc4, Dhx34, Mtpap, Pabpn1, Nbdy, Pde6c, Skic8, Magoh, Cnot2, Edc4, Cnot4, Pde12, Dcps, Exosc10, Mlh1, Exosc8, Eif4a3l2, Ssb,
Cnot1, Pnrc2, Ncbp1, Pabpn1l, Thrap3, Upf1, Upf3a, Lsm1, Ctif, Eif3e, Upf2, Xrn2, Magohb, Smg7, Tut1, Pan3, Smg8, Gtpbp2, Cnot6, Samd4b

Identifier: GO:0006402
Synonyms: mRNA breakdown; mRNA catabolism; mRNA degradation
Parent terms: is a RNA catabolic process; is a negative regulation of gene expression; is a mRNA metabolic process
Child terms with annotated genes: nuclear-transcribed mRNA catabolic process (106); mitochondrial mRNA catabolic process (3); polyadenylation-dependent mRNA catabolic process (1); maternal mRNA clearance (1); polyuridylation-dependent mRNA catabolic process (5)
